Organism: Homo sapiens
Source: GenCC gene-disease validity submissions

Genes (1):
- PEX26 (peroxisomal biogenesis factor 26): strong (autosomal recessive, Labcorp Genetics (formerly Invitae)) PMID:12851857 PMID:20301621; definitive (autosomal recessive, G2P) PMID:12851857

Disease: peroxisome biogenesis disorder 7A (Zellweger)
Identifier: MONDO:0013938
